Organism: Mus musculus
Source: miEAA, miRTarBase mature

microRNAs (1):
mmu-miR-181a-5p

microRNA set: Dnah5
